# mitochondrial RNA modification

Organism: Gallus gallus
Source: Gene Ontology annotations
Aspect: biological process
Evidence codes: IBA biological aspect of ancestor; IEA electronic annotation

Any RNA modification that takes place in mitochondrion.

Genes annotated directly (4):
- RPUSD4 (RNA pseudouridylate synthase domain containing 4): involved in, IEA
- NSUN4 (NOP2/Sun RNA methyltransferase family member 4): involved in, IBA; IEA
- PTCD1 (pentatricopeptide repeat domain 1): involved in, IBA; IEA
- FASTKD2 (FAST kinase domains 2): involved in, IEA

Further genes annotated to more specific terms (8):
CDK5RAP1, GTPBP3, MTO1, TRIT1, TRMT10C, TRMT5, TRMU, TRUB2

Identifier: GO:1900864
Parent terms: is a mitochondrial RNA metabolic process; is a RNA modification
Child terms with annotated genes: mitochondrial tRNA modification (9)
